Relations of Homo sapiens ESCO1 in MSigDB transcription factor motif sets, through Pathway Commons

ESCO1 has its expression controlled by ELK1; MYOD1; MYOG; NRF1; REPIN1; SREBF1; TCF3; ZEB1.